Gene list: abnormal mammary gland morphology
Species: Mus musculus (genes given as human orthologs)
Database: Harmonizome dataset MPO Gene-Phenotype Associations
Description: any structural anomaly of the compound, alveolar and apocrine accessory gland of the skin of mammals that secretes milk (Mammalian Phenotype Ontology, MP_0000627)
Link: http://www.informatics.jax.org/searches/Phat.cgi?id=MP:0000627
Set type: phenotype
Association: gene-phenotype associations from phenotyping studies of knockout mice
Measurement: association by various assays depending on phenotype

Genes (119):
- ADAM17 (ADAM metallopeptidase domain 17)
- AEBP1 (AE binding protein 1)
- AGAP2 (ArfGAP with GTPase domain, ankyrin repeat and PH domain 2)
- AHR (aryl hydrocarbon receptor)
- ANPEP (alanyl aminopeptidase, membrane)
- APC (APC regulator of Wnt signaling pathway)
- AREG (amphiregulin)
- ARHGAP5 (Rho GTPase activating protein 5)
- B4GALT1 (beta-1,4-galactosyltransferase 1)
- BCL2L11 (BCL2 like 11)
- BECN1 (beclin 1)
- BRCA1 (BRCA1 DNA repair associated)
- BRCA2 (BRCA2 DNA repair associated)
- BSX (brain specific homeobox)
- BTN1A1 (butyrophilin subfamily 1 member A1)
- CAV1 (caveolin 1)
- CBL (Cbl proto-oncogene)
- CCND1 (cyclin D1)
- CCNE1 (cyclin E1)
- CD44 (CD44 molecule (IN blood group))
- CDH3 (cadherin 3)
- CDKN2C (cyclin dependent kinase inhibitor 2C)
- CEBPB (CCAAT enhancer binding protein beta)
- CEBPD (CCAAT enhancer binding protein delta)
- CHUK (component of inhibitor of nuclear factor kappa B kinase complex)
- CITED1 (Cbp/p300 interacting transactivator with ED-rich tail 1)
- CSF1 (colony stimulating factor 1)
- CSF1R (colony stimulating factor 1 receptor)
- CYP7B1 (cytochrome P450 family 7 subfamily B member 1)
- DDR1 (discoidin domain receptor tyrosine kinase 1)
- EDAR (ectodysplasin A receptor)
- EGFR (epidermal growth factor receptor)
- ELF5 (E74 like ETS transcription factor 5)
- ERBB3 (erb-b2 receptor tyrosine kinase 3)
- ESR1 (estrogen receptor 1)
- ESR2 (estrogen receptor 2)
- ETV4 (ETS variant transcription factor 4)
- FGF10 (fibroblast growth factor 10)
- FGFR2 (fibroblast growth factor receptor 2)
- FKBP4 (FKBP prolyl isomerase 4)
- FOXA1 (forkhead box A1)
- FOXB1 (forkhead box B1)
- GAL (galanin and GMAP prepropeptide)
- GJA1 (gap junction protein alpha 1)
- GLI3 (GLI family zinc finger 3)
- GPAT4 (glycerol-3-phosphate acyltransferase 4)
- GPRC6A (G protein-coupled receptor class C group 6 member A)
- GSN (gelsolin)
- HOXC6 (homeobox C6)
- HPRT1 (hypoxanthine phosphoribosyltransferase 1)
- HPSE (heparanase)
- HR (HR lysine demethylase and nuclear receptor corepressor)
- HRAS (HRas proto-oncogene, GTPase)
- HTATIP2 (HIV-1 Tat interactive protein 2)
- ID2 (inhibitor of DNA binding 2)
- IL13 (interleukin 13)
- IL4 (interleukin 4)
- IL6 (interleukin 6)
- IL6ST (interleukin 6 cytokine family signal transducer)
- INHBB (inhibin subunit beta B)
- ITGA2 (integrin subunit alpha 2)
- KISS1R (KISS1 receptor)
- LALBA (lactalbumin alpha)
- LATS1 (large tumor suppressor kinase 1)
- LBH (LBH regulator of Wnt signaling pathway)
- LEF1 (lymphoid enhancer binding factor 1)
- LEP (leptin)
- LIF (LIF interleukin 6 family cytokine)
- LRP4 (LDL receptor related protein 4)
- MAP3K14 (mitogen-activated protein kinase kinase kinase 14)
- MED1 (mediator complex subunit 1)
- MFGE8 (milk fat globule EGF and factor V/VIII domain containing)
- MRTFA (myocardin related transcription factor A)
- MSX2 (msh homeobox 2)
- MYBL1 (MYB proto-oncogene like 1)
- NCOA1 (nuclear receptor coactivator 1)
- NCOA3 (nuclear receptor coactivator 3)
- NEO1 (neogenin 1)
- NEURL1 (neuralized E3 ubiquitin protein ligase 1)
- NME1 (NME/NM23 nucleoside diphosphate kinase 1)
- NOS2 (nitric oxide synthase 2)
- NPY4R (neuropeptide Y receptor Y4)
- NRG1 (neuregulin 1)
- NRG3 (neuregulin 3)
- NTN1 (netrin 1)
- OXT (oxytocin/neurophysin I prepropeptide)
- PAX3 (paired box 3)
- PGR (progesterone receptor)
- PHB1 (prohibitin 1)
- PIN1 (peptidylprolyl cis/trans isomerase, NIMA-interacting 1)
- PLG (plasminogen)
- PRL (prolactin)
- PRLR (prolactin receptor)
- PROKR2 (prokineticin receptor 2)
- PTPRF (protein tyrosine phosphatase receptor type F)
- PXMP2 (peroxisomal membrane protein 2)
- RB1 (RB transcriptional corepressor 1)
- RLN1 (relaxin 1)
- ROBO1 (roundabout guidance receptor 1)
- RXFP1 (relaxin family peptide receptor 1)
- SFN (stratifin)
- SIRT1 (sirtuin 1)
- SIRT2 (sirtuin 2)
- SLC30A4 (solute carrier family 30 member 4)
- SLIT2 (slit guidance ligand 2)
- SOCS5 (suppressor of cytokine signaling 5)
- STAT5A (signal transducer and activator of transcription 5A)
- STAT5B (signal transducer and activator of transcription 5B)
- STAT6 (signal transducer and activator of transcription 6)
- TBX3 (T-box transcription factor 3)
- TIMP3 (TIMP metallopeptidase inhibitor 3)
- TNFRSF11A (TNF receptor superfamily member 11a)
- TNFSF11 (TNF superfamily member 11)
- TP53 (tumor protein p53)
- TP63 (tumor protein p63)
- UBE3A (ubiquitin protein ligase E3A)
- XDH (xanthine dehydrogenase)
- XIAP (X-linked inhibitor of apoptosis)
- ZNF613 (zinc finger protein 613)
